response to salt stress
Dictyostelium discoideum, Gene Ontology annotations

Any process that results in a change in state or activity of a cell or an organism (in terms of movement, secretion, enzyme production, gene expression, etc.) as a result of a stimulus indicating an increase or decrease in the concentration of salt (particularly but not exclusively sodium and chloride ions) in the environment.

Identifier: GO:0009651
Synonyms: response to ionic osmotic stress; salinity response
Parent terms: is a response to osmotic stress
Child terms with annotated genes: hyperosmotic salinity response (1); response to cation stress (13)
Aspect: biological process
Evidence codes: IBA biological aspect of ancestor

Genes annotated directly (3):
- hspI (heat shock protein Hsp20 domain-containing protein): involved in, IBA
- hspK (heat shock protein Hsp20 domain-containing protein): involved in, IBA
- hspL (heat shock protein Hsp20 domain-containing protein): involved in, IBA

Further genes annotated to more specific terms (14):
canA cnbA cupA cupB cupC cupD cupF cupG cupH cupI cupJ DDB_G0289309 DDB_G0289571 dstC
